Gene set: Human papillomavirus 134 E2 (gene: E2)
Species: Homo sapiens
Database: Enrichr library Virus-Host PPI P-HIPSTer 2020
Set type: human proteins that interact, or are predicted to interact, with a virus or viral protein
Resource: http://phipster.org/

Genes (34):
STAT3, YLPM1, TRIB3, CDK2, CSNK2A1, HSP90AA1, FASLG, CTNNB1, BRCA1, YWHAZ, YWHAE, YWHAQ, SRC, YWHAB, SYVN1, ATM, WASF1, DIAPH1, U2AF2, YWHAH, STAT1, BRDT, GRB2, ENAH, HSP90AB1,
SFN, EVL, ITGA4, LRRK2, YWHAG, BAG3, EZR, SRPK2, FMNL1
